Organism: Mus musculus
Source: Alliance of Genome Resources disease annotations
Evidence codes: IEA electronic annotation

Associated genes (1):
- Smarcad1 (SNF2 related chromatin remodeling ATPase with DExD box 1): implicated via orthology, IEA based on SMARCAD1 (Hsa)

Disease: BASAN syndrome
An ectodermal dysplasia that is characterized by neonatal blisters and milia and congenital absence of dermatoglyphics on the hands and feet.
Identifier: DOID:0080725
Synonyms: ADERMATOGLYPHIA WITH CONGENITAL FACIAL MILIA AND ACRAL BLISTERS, DIGITAL CONTRACTURES, AND NAIL ABNORMALITIES; ECTODERMAL DYSPLASIA, ABSENT DERMATOGLYPHIC PATTERN, CHANGES IN NAILS, AND SIMIAN CREASE; ectodermal dysplasia, absent dermatoglyphics
Parent terms: is a ectodermal dysplasia; is a Malformed Nails
